GO term: mitotic G2 DNA damage checkpoint signaling
Species: Caenorhabditis elegans
Database: Gene Ontology annotations
Description: A mitotic cell cycle checkpoint that detects and negatively regulates progression through the G2/M transition of the cell cycle in response to DNA damage.
Identifier: GO:0007095
Synonyms: G2/M transition DNA damage checkpoint; mitotic cell cycle G2/M transition DNA damage checkpoint; mitotic G2 DNA damage checkpoint; signal transduction involved in G2 DNA damage checkpoint; signal transduction involved in G2/M transition DNA damage checkpoint; signal transduction involved in mitotic G2 DNA damage checkpoint
Parent terms: is a mitotic DNA damage checkpoint signaling; is a mitotic G2/M transition checkpoint
Aspect: biological process
Evidence codes: IBA biological aspect of ancestor

Genes annotated directly: involved in, IBA (8):
txt-2 chk-1 cdk-1 Y43D4A.6 cdt-2 kin-33 kin-34 mre-11
